# chronic lymphocytic leukemia

Organism: Homo sapiens
Source: Harmonizome dataset PhosphoSitePlus Phosphosite-Disease Associations
Set type: disease
Association: protein-disease associations where mutation of phosphosite on protein is implicated in disease
Measurement: association by literature curation

A chronic leukemia characterized by abnormal B-lymphocytes and often generalized lymphadenopathy. In patients presenting predominately with blood and bone marrow involvement it is called chronic lymphocytic leukemia (CLL); in those predominately with enlarged lymph nodes it is called small lymphocytic lymphoma. These terms represent spectrums of the same disease. (Experimental Factor Ontology, EFO_0000095)

Genes (2):
- AKT1 (AKT serine/threonine kinase 1)
- PRKCD (protein kinase C delta)
